iModulon: fatty-acid-related iModulon
Species: Sulfolobus acidocaldarius DSM 639
Database: iModulonDB, dataset modulome
Category: Misc Metabolism
Method: independent component analysis of an RNA expression compendium
Expression variance explained: 2.70%

Member genes:
- Saci_2137 (SACI_RS10335): beta-alanine aminotransferase [Coenzyme transport and metabolism]
- fadJ_4 (SACI_RS10675): 3-hydroxyacyl-CoA dehydrogenase/enoyl-CoA hydratase family protein [Lipid transport and metabolism]
- Saci_2211 (SACI_RS10690): long-chain-fatty-acid--CoA ligase [Lipid transport and metabolism]
- Saci_2212 (SACI_RS10695): R2-like ligand-binding oxidase [Nucleotide transport and metabolism]
- bpoC (SACI_RS10700): alpha/beta hydrolase [Function unknown]
- Saci_2214 (SACI_RS10705): hypothetical protein
- Saci_2215 (SACI_RS10710): hypothetical protein
- Saci_2216 (SACI_RS10715): hypothetical protein [Lipid transport and metabolism]
- mmgC_2 (SACI_RS10720): acyl-CoA dehydrogenase family protein [Lipid transport and metabolism]
- fadJ_5 (SACI_RS10725): 3-hydroxyacyl-CoA dehydrogenase/enoyl-CoA hydratase family protein [Lipid transport and metabolism]
- Saci_2219 (SACI_RS10730): hypothetical protein [Lipid transport and metabolism]
- Saci_2220 (SACI_RS10735): R2-like ligand-binding oxidase, ribonucleotide reductase small subunit [Nucleotide transport and metabolism]
- Saci_2221 (SACI_RS10740): hypothetical protein
- Saci_2223 (SACI_RS10745): hypothetical protein [Function unknown]
- Saci_2224 (SACI_RS10750): alcohol dehydrogenase catalytic domain-containing protein [Energy production and conversion]
- Saci_2225 (SACI_RS10755): long-chain-fatty-acid--CoA ligase [Lipid transport and metabolism]
- Saci_2226 (SACI_RS10760): hypothetical protein [Function unknown]
